Organism: Homo sapiens
Source: Gene Ontology annotations
Aspect: biological process
Evidence codes: IDA direct assay; IEA electronic annotation; ISS sequence or structural similarity

Genes annotated directly (4):
- SUCLA2 (succinate-CoA ligase ADP-forming subunit beta): involved in, IEA
- SDHB: involved in, IEA
- SDHA: involved in, IDA PMID:7550341
- ALDH5A1 (aldehyde dehydrogenase 5 family member A1): involved in, ISS; IEA

Further genes annotated to more specific terms (4):
GAD1 ALDH1A1 GAD2 ABAT

GO term: succinate metabolic process
The chemical reactions and pathways involving succinate, also known as butanedioate or ethane dicarboxylate, the dianion of succinic acid. Succinate is an important intermediate in metabolism and a component of the TCA cycle.
Identifier: GO:0006105
Synonyms: succinate metabolism
Parent terms: is a dicarboxylic acid metabolic process
Child terms with annotated genes: GABA shunt (5)
